# RNA polymerase III complex

Organism: Arabidopsis thaliana
Source: Gene Ontology annotations
Aspect: cellular component
Evidence codes: IBA biological aspect of ancestor; IDA direct assay; IEA electronic annotation; ISS sequence or structural similarity

RNA polymerase III, one of three nuclear DNA-directed RNA polymerases found in all eukaryotes, is a multisubunit complex; typically it produces 5S rRNA, tRNAs and some of the small nuclear RNAs. Two large subunits comprise the most conserved portion including the catalytic site and share similarity with other eukaryotic and bacterial multisubunit RNA polymerases. The remainder of the complex is composed of smaller subunits (generally ten or more), some of which are also found in RNA polymerase I and others of which are also found in RNA polymerases I and II. Although the core is competent to mediate ribonucleic acid synthesis, it requires additional factors to select the appropriate template.

Genes annotated directly (8):
- AT5G62950 (RNA polymerase II, Rpb4, core protein): part of, IEA
- AT5G23710 (DNA binding / DNA-directed RNA polymerase): part of, IEA; IBA
- AT5G09380 (RNA polymerase III RPC4): part of, IEA; IBA
- AT3G28956 (RNA polymerase II, Rpb4, core protein): part of, IEA; IBA
- RPC14 (RNApolymerase 14 kDa subunit): part of, IDA PMID:8682305; IBA; ISS PMID:8682305
- AT4G01590 (DNA-directed RNA polymerase III subunit): part of, IBA; IEA
- AT4G25180 (RNA polymerase III RPC4): part of, IEA
- AT3G49000 (RNA polymerase III subunit RPC82 family protein): part of, IEA

Genes annotated directly: part of, IBA (18):
- AT1G01210 (DNA-directed RNA polymerase, subunit M, archaeal)
- AT1G06790 (RNA polymerase Rpb7 N-terminal domain-containing protein)
- AT1G53690 (DNA directed RNA polymerase, 7 kDa subunit)
- AT1G61700 (RNA polymerases N / 8 kDa subunit)
- AT3G16680 (DNA binding / DNA-directed RNA polymerase)
- AT4G07950 (DNA-directed RNA polymerase, subunit M, archaeal)
- AT4G35685 (DNA-directed RNA polymerase III subunit)
- AT5G49530 (SIN-like family protein)
- ATRPAC42 (DNA-directed RNA polymerase family protein)
- NRPB10 (RNA polymerases N / 8 kDa subunit)
- NRPB12 (DNA directed RNA polymerase, 7 kDa subunit)
- NRPB5 (Eukaryotic rpb5 RNA polymerase subunit family protein)
- NRPB6A (RNA polymerase Rpb6)
- NRPB6B (RNA polymerase Rpb6)
- NRPB8A (RNA polymerase Rpb8)
- NRPB8B (RNA polymerase Rpb8)
- NRPC2 (nuclear RNA polymerase C2)
- RPB5C (RNA polymerase II fifth largest subunit, C)

Identifier: GO:0005666
Synonyms: DNA-directed RNA polymerase III complex
Parent terms: is a DNA-directed RNA polymerase complex; is a nuclear protein-containing complex
